Organism: Aspergillus nidulans FGSC A4
Source: Gene Ontology annotations
Aspect: molecular function
Evidence codes: IDA direct assay; IEA electronic annotation; ISS sequence or structural similarity; RCA reviewed computational analysis

Genes annotated directly (8):
- ANIA_01332 (protein exgA): enables, IEA
- ANIA_04825 (glycoside hydrolase family 55 protein): enables, RCA PMID:19585695
- ANIA_08480 (uncharacterized protein): enables, RCA PMID:19585695
- bgt1 (1,3-beta-glucanosyltransferase Bgt1): enables, IEA
- exg1: enables, IEA; ISS
- exgB: enables, RCA PMID:19585695
- exgD: enables, IDA PMID:16844780; IEA; ISS; RCA PMID:19585695
- exgO (exo-beta-1,3-glucanase Exg0): enables, RCA PMID:19585695

GO term: glucan exo-1,3-beta-glucosidase activity
Catalysis of the successive hydrolysis of beta-D-glucose units from the non-reducing ends of (1->3)-beta-D-glucans, releasing alpha-glucose.
Identifier: GO:0004338
Parent terms: is a beta-glucosidase activity
